Organism: Gallus gallus
Source: miRDB v6.0
Method: targets predicted by MirTarget, scored from 50 to 100; a score above 80 is most likely real

Predicted targets, score 80 to 90 (31):
SHISA6, PURG, FOXB1, ZNHIT6, BCL9, CRIM1, LOC100858131, LSM4, MARF1, MGA, DISC1, DLX5, LMX1A, BHLHE41, MKKS, UGDH, MKL1, MAMDC2, XKR4, TMCO6, CLOCK, CHD7, RXFP1, ABCC5, SGIP1,
DRG2, EPS15, CFTR, KLHL9, EIF2AK1, SSBP2

Predicted targets, score 90 to 100 (13):
DCLK1, GRB14, GRHL2, HNRNPA2B1, LAMP5, MBNL1, MFSD11, MLEC, PAPD4, PIAS2, SKIDA1, SPATA22, SYNCRIP

Transcript models since retired from RefSeq, score 80 or more (26):
XM_015291104, XM_015291105, XM_015292386, XM_015291112, XM_004937046, XM_015291560, XM_015291561, XM_015284730, XM_015291102, XM_015295291, XM_015291103, XM_015289728, XM_015291111, XM_015294530, XM_015278239, XM_015285396, XM_015294526, XM_015291110, XM_015289727, XM_015291107, XM_015283984, XM_015284845, XM_015281443, XM_004937324, XM_015294527,
XM_004938330

microRNA: gga-miR-1416-5p
